Organism: Homo sapiens
Source: miEAA, NPInter mature

microRNAs (2):
hsa-miR-185-3p, hsa-miR-186-3p

microRNA set: AADACL3
